# nhr-43 (Nuclear hormone receptor family member nhr-43)

Organism: Caenorhabditis elegans
Source: GTRD 18.06
Method: at least one ChIP-seq meta-cluster of the factor in the promoter, -1000 to +100 bp from the transcription start site

Bound genes (1796):
M163.t2, F26F4.9, E03E2.2, K11D5.2, F28D1.13, W09G10.t3, rfp-1, Y54G11A.2, ZK484.9, vig-1, Y55F3BR.17, ZK632.4, Y41E3.459, 21ur-206, R01H5.t1, F26F12.11, Y23H5B.13, malt-1, Y37A1B.334, ubc-7, fah-1, rde-4, ppm-2, citk-2, F34H10.7,
F36A2.9, R04D3.t2, rpl-23, sup-35, oatr-1, F01G4.6, nhr-43, 21ur-9042, mir-354, cert-1, C33B4.2, B0361.9, C32D5.11, 21ur-14492, C43G2.26, sls-2.7, hphd-1, T22C1.1, 21ur-12279, T23F1.8, nurf-1, F32A11.1, slrp-1, ctf-4, M163.11,
K02C4.7, C18A11.13, cysl-2, W01H2.11, 21ur-1815, dnj-19, C29E6.12, C06A8.16, pqn-70, D2023.12, T14F9.t1, rde-10, M163.15, sls-2.13, ccch-3, 21ur-12468, 21ur-8889, Y71H2AM.20, T28B4.14, H05C05.1, F22F1.t6, ubc-6, unc-108, T26A8.6, srh-16,
21ur-2462, oga-1, pde-12, F15G9.t2, mff-2, rpl-37A, adh-1, T27A3.12, T19B4.9, 21ur-4887, 21ur-8258, R102.7, ubc-25, sls-2.4, cox-5B, ubl-5, swsn-6, R05G6.5, F13H6.27, mir-4929, Y55F3BR.9, F40F9.14, 21ur-138, C33A12.3, sls-2.9,
F12F6.17, pgph-3, F13H6.6, F17E5.2, slc-25A42, 21ur-6715, mtcu-2, cap-2, syx-5, F16G10.14, epn-1, W02H5.11, T09F3.4, col-185, C50B6.3, C28G1.9, Y22D7AL.10, ufd-3, fkh-7, snr-1, rps-10, H09I01.4, C53C7.t3, Y7A5A.t2, M02F4.t2,
C51F7.3, C02B4.8, sor-3, 21ur-168, T06C12.16, ZK829.13, T27D12.10, cox-14, rtfo-1, wip-1, hst-2, clc-6, algn-13, rps-24, C33A12.19, hpr-9, 21ur-14718, T09A12.6, C28G1.t3, metr-1, F12D9.t2, nlp-31, C56C10.15, linc-100, F55F8.3,
micu-3, pcn-1, ZK20.10, rpac-19, F09E5.9, Y57A10A.38, T08B2.13, dvc-1, W04C9.4, pfd-5, 21ur-6489, K02A4.9, ZK622.t1, hat-1, scc-2, Y75B12B.12, F25B4.4, F55A11.13, T14F9.16, eif-3.E, rpl-41.2, W01C8.5, sls-2.16, F58G1.12, nosr-1,
T22F3.t2, mpc-2, R11.t3, hpo-9, K08F8.8, rps-12, 21ur-15210, W08E12.7, F32D8.5, hda-11, eif-2Bgamma, cpn-3, C16D9.13, copz-1, mir-241, pbs-1, C11G10.t1, hcp-6, mcm-10, rde-2, E03E2.t3, puf-9, snf-10, K11H12.13, scd-1,
F09E10.10, T08A9.t1, ZK673.2, rpl-21, rab-14, C52E12.t2, ltd-1, jmjd-4, M163.16, aka-1, F38B7.15, F55G7.6, kgb-1, C50F4.4, larp-1, F41D9.t3, xpo-7, T10B10.t2, C13G3.8, scpl-3, C41C4.11, T14F9.20, C28G1.10, Y67A10A.14, R10E11.10,
pqbp-1.2, H08J11.t3, F42D1.11, B0393.12, agt-2, Y48B6A.21, linc-33, fib-1, 21ur-8627, F31F7.1, Y38E10A.22, W09D6.t2, alh-1, thoc-7, ZK688.5, C26F1.13, R13H4.13, F32D8.14, K11H3.11, C46C2.12, 21ur-2635, lpd-7, F52D10.12, R151.12, dad-1,
K09G1.1, F22F1.9, F09B9.t1, ndua-2, lin-36, K11H3.t2, cebp-1, C26B9.9, F52H2.14, tmem-39, npp-6, acin-1, VF15C11L.2, pdhk-2, 21ur-1261, tomm-20, ZK994.7, rpl-29, set-16, ptr-14, drr-2, metl-1, rps-26, Y37E3.20, K02D7.8,
rps-23, Y37A1B.t1, plrg-1, Y7A9D.63, arv-1, M163.12, rfip-1, K06A4.t1, C52E4.14, sir-2.2, attf-2, C07H6.19, sre-23, 21ur-14318, Y4C6B.t1, gly-6, W06D4.3, Y94H6A.3, 21ur-2513, F15G9.t1, C14B9.t2, swsn-3, bmy-1, 21ur-11151, C43G2.25,
C07A9.9, bet-2, H18N23.2, mir-53, sws-1, rpn-11, atf-2, F17C11.15, vps-60, F01G12.t1, 21ur-15419, mig-38, Y24D9A.6, sco-1, sop-3, spd-1, C05C10.3, C34G6.13, ZK563.8, plin-1, serp-1.1, cup-14, atx-2, srw-145, 21ur-1359,
xnd-1, Y65A5A.t3, K03C7.5, nhx-3, set-2, lin-54, 21ur-10433, ntl-2.1, spd-5, rncs-1, F57G12.10, C36E6.2, ndk-1, T08G5.3, F14D12.11, mir-5595, 21ur-6681, sas-4, sls-2.6, C16D9.11, htz-1, dsh-2, W03G11.t1, wwp-1, H35N09.3,
gcy-33, wdr-23, ugt-13, 21ur-8976, nas-10, uggt-1, pak-2, scpr-1, prpf-4, iff-2, ZK970.10, F13E6.1, Y69E1A.15, nipi-3, 21ur-5152, mrpl-18, linc-108, eea-1, T03G6.5, edc-4, ehs-1, nhr-85, osgn-1, R13A5.7, F09E10.14,
mut-15, C16C10.4, lpr-6, Y23H5B.7, tmed-10, C18B12.9, cdc-6, 21ur-13751, T27A3.9, C53B7.8, E02D9.1, imb-3, pcf-11, B0035.3, M02B7.2, T24H10.1, T23F1.9, nduf-11, acl-2, atf-7, 21ur-11836, 21ur-13200, wdr-5.3, npp-8, E03E2.t1,
Y53G8AM.8, R12B2.7, rpl-18A, C45G9.11, pygl-1, F26E4.14, F09E5.3, kel-3, cnp-3, klf-1, F08G2.15, smy-4, C23G10.11, lgg-2, zip-11, C27C12.1, W04D2.7, hgo-1, srpr-1.1, F42A10.12, F57B10.17, Y57G11B.t1, E02H1.1, sqd-1, sluh-7,
nhr-155, T20D4.13, ima-2, glel-1, cyn-3, ftt-2, Y73B6BL.t1, C30E1.9, eif-3.B, dhs-8, fipr-17, let-721, T04A8.17, F40F11.3, F47G6.t1, 21ur-3718, argn-1, T28B11.13, rpb-11, C16H3.6, zyg-11, nduf-2.2, 21ur-7009, F47E1.t1, C09E7.7,
ska-3, nhr-68, sls-2.15, F10E9.4, ppm-1.A, pfd-1, D2024.15, mir-788, F42C5.16, K08F8.10, C02D4.t1, R07E5.16, egg-5, F57G12.4, lpd-9, adm-4, F23D12.t2, C11E4.t1, ced-9, K09C8.t1, F26F12.15, F14B4.1, F44E2.9, eel-1, C03A3.7,
hex-3, F45D3.9, hach-1, F09E5.11, vem-1, C27A2.t1, rsp-1, F25F6.t1, mir-79, F08G2.5, sar-1, akap-17A, F12F6.14, T04C10.7, H06A10.t1, sly-1, ced-5, C26B2.7, rps-20, haf-3, cyn-4, F44E7.4, sms-3, clec-126, K04C2.3,
21ur-6793, tag-65, spas-1, eef-2, ech-6, rpr-1, C26C6.12, Y43F8C.22, F11A10.9, wrt-3, nhr-48, M163.20, F44E5.4, nhr-49, C09F12.6, Y7A9D.65, ZK994.t2, 21ur-8297, lin-9, W09D6.10, dbd-5, chst-1, C08D8.3, hyls-1, atad-3,
21ur-2771, F55F3.8, Y43D4A.t2, K08B12.7, lon-3, gst-20, ddp-1, Y111B2A.12, nspe-8, F54F7.t2, H08J11.t5, suca-1, tdo-2, F26G1.1, 21ur-13444, his-37, D2023.17, W07E11.7, C54E4.5, T18D3.9, 21ur-5237, W07E11.1, F17C11.12, spl-2, C39D10.17,
nhr-57, nola-3, K07C5.11, C28G1.2, K08F11.6, ogt-1, ppk-3, pmt-1, R12E2.13, T22F3.t3, M01E10.5, C53C7.t1, C34C12.8, F14D12.10, C12C8.t3, cyn-1, C53C7.t2, F35F10.1, Y73B6BL.31, ppcd-1, 21ur-8401, C37A2.8, R12E2.18, 21ur-8185, vha-8,
rps-15, C18A3.12, ins-39, hlh-11, C28G1.t1, R02D5.22, 21ur-12119, F41A4.t1, R160.11, T24B8.7, 21ur-1113, klc-1, ubc-3, cpt-2, pfd-4, F26F4.14, cls-2, T25E4.3, T23F1.t1, linc-43, C24G6.12, F56F3.11, lmtr-3, ZK688.10, 21ur-11937,
lin-35, F54H12.9, W09B6.4, C04A11.t1, F48A11.4, F08G5.t1, C11G10.3, 21ur-1645, F57G12.8, srd-44, linc-153, R04A9.t1, T10B9.11, lrpr-1, T03E6.13, 21ur-10547, tag-124, T18D3.1, F11H8.t1, T13H2.9, W03F8.4, R10D12.13, F54D5.9, C06A1.9, C14F5.10,
Y65B4BR.10, nfm-1, T22F3.t1, F44D12.17, 21ur-7810, R11.t1, R53.11, K02F3.2, mif-4, spp-13, R107.5, pabp-2, Y74C9A.6, tmem-107, C02F12.t1, aco-2, srh-76, akap-1, 21ur-8851, dnj-9, W06B11.9, F25D1.11, K08B12.6, mcu-1, Y59A8B.24,
F59A6.11, W01D2.9, C17H12.2, fum-1, R12B2.6, C02E7.7, K08B5.1, dlc-1, F11E6.11, hxk-2, lin-28, C29E6.10, C16A11.2, his-67, T08A9.15, linc-72, ears-2, twk-5, ZK154.6, vpr-1, T27D12.8, ekl-1, C34B7.1, C02B4.3, exoc-7,
ints-8, K10H10.14, bca-1, fust-1, ash-2, F36A2.7, 21ur-9650, hpr-17, K11H12.8, 21ur-2888, Y4C6B.3, cox-6A, C30C11.14, 21ur-982, F31F7.6, sma-9, vps-39, T28F4.4, sma-2, wapl-1, mrpr-1, T10B10.14, R06C1.8, F55F3.t2, K07E3.2,
cct-8, hsp-3, ndua-8, D1046.6, sip-1, mrpl-23, Y106G6H.16, F52D10.7, R11B5.3, Y7A9D.t2, hmgr-1, 21ur-4977, Y54G2A.70, W08G11.6, cpz-1, rpl-12, T19C4.24, vhp-1, D1046.11, linc-78, K02D7.t1, lin-66, F47B7.12, phka-1, 21ur-7544,
F35H8.2, C49A9.10, cest-5.1, R53.4, F12A10.1, 21ur-1908, 21ur-573, trap-3, ZK180.14, ZK783.8, F47E1.13, Y17G9B.5, pole-1, nhr-119, ekl-4, K08B12.8, C05D2.17, ain-1, tasp-1, 21ur-9818, Y75B12B.16, fdx-2, F52H2.t1, Y4C6B.98, F58F6.9,
F25D7.11, pkhm-2, F22E12.9, F55C12.10, nasp-2, nhr-32, Y75B8A.23, Y65A5A.t2, 21ur-15008, 21ur-14704, Y57G11C.3, wts-1, C37A2.t1, hsp-1, C07H6.2, C49F8.10, B0205.9, ngat-1, C08F8.13, rsl-24D1, ZK899.9, C02D4.8, col-71, rte-1, C10C6.8,
mcrs-1, Y111B2A.34, linc-91, C14B9.10, pqn-59, F54C9.14, simr-1, 21ur-434, F11A1.t2, eif-3.C, F20D12.10, clsp-1, C27C12.4, spgt-1, wbp-4, farl-11, Y7A5A.t3, ubc-9, rps-14, K12H4.5, ZK265.10, F12F6.11, C18A3.14, C12C8.5, Y39B6A.43,
Y37B11A.3, Y49F6B.2, sup-6, pfd-6, gna-1, rtw-5, atg-18, F38B7.16, trpp-9, dpsm-1, ceh-38, F38E11.10, F26F12.3, F40F9.15, hsp-90, ZK484.10, F46B6.15, rocf-1, C40H5.t1, srv-7, K02A6.3, F32A6.12, C51F7.4, cept-2, K07C5.13,
utp-20, rsp-2, C02D4.10, fbxb-85, tba-2, C14B1.2, F46G11.t2, C41C4.15, Y34D9A.3, nhr-237, T13H2.7, R04D3.t3, him-17, mrpl-55, tag-353, F01D4.5, thoc-5, Y38A10A.8, ifbp-1, C07B5.8, F55A11.10, prp-19, F14B8.t1, set-4, sup-39,
C28A5.7, sms-2, F43H9.5, mom-1, cee-1, W02H3.t1, prp-40, cdc-48.1, idhg-1, cox-5A, bath-36, mask-1, F09F9.13, K11E4.t6, F18E3.13, srpa-68, C16H3.t1, ZK899.t1, C01G10.9, F55A11.1, C11G10.11, dhhc-9, Y48G8AL.19, 21ur-4225, ruvb-2,
F09E5.18, nduc-2, F54D8.7, F47B10.11, spcs-3, C14F5.11, fbxl-2, npp-18, C12C8.t1, Y73B6BL.29, mrt-2, 21ur-7143, fahd-1, F58G1.11, Y25C1A.t1, F14B4.t1, ZC449.t1, T19C4.16, rps-11, K07D4.2, F42A10.t2, F41A4.3, F17C11.4, C02E7.6, C52E12.8,
D2024.14, mrck-1, pbo-6, K10D2.5, C06A6.2, R151.11, mtm-3, rpl-35, rps-28, Y39E4B.6, Y24D9A.9, F07H5.5, B0024.11, phip-1, W01G7.4, F17H10.1, vps-51, eas-1, rom-4, 21ur-11069, lev-9, H41C03.3, ucr-2.2, Y54G2A.t3, mans-3,
C12C8.t6, D1007.22, C08E8.12, F31E8.8, dhp-1, C34C12.2, rbc-2, Y9C9A.111, klp-18, mog-4, C45B11.9, F15B9.14, K01G5.10, C02B4.t2, F35D11.4, mrps-35, F44E7.17, R12C12.8, otub-2, rpoa-1, rhy-1, rnf-121, yju-2, ZK1321.4, T04F3.1,
aat-3, bag-1, eco-1, F25H9.7, 21ur-3147, cct-1, K07E3.4, rpl-9, pbrm-1, ucr-2.1, H09I01.2, ZK563.t1, K11H3.9, F25D1.10, 21ur-7402, ile-2, 21ur-8653, W09D6.t1, C14F11.31, ani-1, W01D2.3, gtsf-1, dnj-12, cdk-9, B0393.10,
ztf-7, nol-56, F57F5.7, rpl-24, 21ur-13858, pph-4.1, F12F6.13, F53G12.12, W01C9.6, mltn-1, T28C12.t1, W06B11.7, rps-4, 21ur-10927, 21ur-13, zip-4, mig-5, F09G2.14, F26H11.4, F37A8.7, fbxc-44, atp-1, cpg-3, mrpl-28, F15E6.3,
F16A11.7, T25E4.t1, tbg-1, C24H12.4, peb-1, T23F11.10, F10E9.11, sec-24.1, mir-55, ppm-1.G, T07F10.3, K08D12.3, F09B9.7, K10H10.11, Y73B6BL.283, gtap-2, bir-1, T08B2.t1, ran-5, ndab-2, F35H8.t1, lig-4, nhr-142, Y40C5A.16, F57F5.t1,
spn-4, T26A5.10, nte-1, C34D1.7, R04D3.14, R12C12.13, acs-2, F56C3.t1, 21ur-15099, R01H5.2, B0334.12, hsp-60, rab-11.1, T03E6.t1, F56F3.t1, T07H6.t2, dbt-1, C01C4.5, F09F9.10, C25A1.16, F58A6.1, Y23H5B.10, F58A6.12, sec-12, C05H8.3,
wrm-1, sls-2.17, gmeb-1, mics-1, F39B2.14, B0511.17, eef-1B.1, nmad-1, nhr-135, C32D5.8, C26F1.3, F44E5.5, lin-49, vps-25, C14F11.26, nhr-35, sax-2, coa-3, mekk-3, C06A5.3, F53G12.16, slc-25A37, nhr-47, F32H5.1, K02D10.4,
tts-1, C48C5.t1, F59C6.15, F17H10.8, rheb-1, C05H8.4, cup-2, 21ur-3758, icd-2, cgh-1, 21ur-1763, 21ur-15167, T10B10.t1, H08J11.t4, F28C10.3, Y24D9A.11, C33D9.3, R07E3.4, drap-1, tofu-1, F29A7.3, K06A4.13, C17G1.12, F08G5.3, K07F5.21,
col-111, F54E7.10, 21ur-8481, F59C6.18, nra-2, dnj-29, T07F10.11, F18G5.t2, K11E4.t5, T25B6.10, 21ur-10890, rpl-14, F02E9.5, rpl-7, C13G3.6, aars-1, C14A11.9, C27D8.3, R04D3.13, W01D2.7, sec-61.B, T19B4.8, teg-1, lron-10, F48C11.5,
21ur-4616, K08B5.t2, mir-1831, rtw-6, 21ur-14191, F56H9.2, tbc-6, F22E12.10, T24B8.12, F54C9.12, linc-92, gob-1, Y111B2A.33, 21ur-2361, eef-1G, F09E5.10, atf-4, Y39A1A.28, T10F2.2, ZK1290.22, C27F2.9, 21ur-6581, dnj-28, ZC513.7, F30A10.9,
anr-43, pcrg-1, CC8.2, T26G10.1, rps-21, rpn-3, C05D11.13, 21ur-9766, ZK643.9, npp-3, C14F11.t1, nhr-258, pah-1, C26F1.14, his-6, C10F3.15, Y41E3.8, 21ur-13723, T25E4.1, sec-61.G, F42A6.6, cul-4, B0464.6, W05B2.8, vps-72,
F32D8.12, F47F6.13, snr-4, 21ur-7265, dnsn-1, zipt-9, EGAP1.1, F13H6.22, mre-11, cnk-1, Y87G2A.1, D2023.1, C04C11.8, F56A12.8, R166.2, pinn-1, Y43F8B.2, 21ur-12311, F09G2.2, F44E7.9, Y57G11B.4, chmp-7, F25D7.9, 21ur-10079, F54F7.t1,
rpl-6, C17C3.23, Y38E10A.t1, WBGene00195249, 21ur-13029, perm-3, wve-1, ftn-1, T03F7.8, 21ur-9475, ndx-6, uncp-18, F40F11.5, 21ur-8108, pdi-6, 21ur-13577, cwf-19L1, ant-1.2, gex-3, C08H9.16, F08F1.19, F26E4.16, rpl-7A, acl-1, C08F8.9,
ipla-6, C15H7.10, C56A3.5, T20F10.2, rpl-39, F59E11.5, ZK6.8, C42D8.14, R10E11.6, C12C8.t4, M01E10.t1, atp-5, T10B9.12, mrps-28, scyl-1, R02E4.3, F55A11.11, C16H3.7, linc-105, pptr-2, 21ur-10581, emb-1, sptl-3, F13A7.14, F21C10.10,
C56A3.4, F13H8.2, alg-5, Y48A6C.4, 21ur-12496, cest-24, R53.9, C52E4.8, vps-32.1, 21ur-7318, C34D1.14, Y37E3.29, ufbp-1, F52H2.10, C18B12.4, C35B8.3, C55A6.10, 21ur-11680, C17C3.1, rnh-2, H08J11.13, dhhc-4, rpl-35A, C40H5.13, ZK899.10,
vha-12, Y62F5A.12, gfi-3, mev-1, W01C8.13, Y40C5A.17, F56G4.6, suox-1, F09A5.3, rme-4, vha-9, tos-1, Y51H4A.t4, F32D8.13, VF15C11L.1, zfp-3, W03H9.2, Y75B8A.31, suco-1, C06A6.14, F56C9.10, erh-1, taf-4, mtss-1, C45G9.2,
madf-11, F44B9.11, spk-1, Y53C12B.7, nac-1, mans-1, ccz-1, C04G6.12, ssup-72, lin-53, F46F2.12, 21ur-944, H06A10.3, R02D5.16, ruvb-1, acs-19, clh-5, F25F6.t2, dagl-2, F55F3.t1, B0212.t1, T28C12.10, ecps-1, AH9.7, hmgs-1,
21ur-7749, F08F3.4, T18D3.t1, drd-1, K07C5.3, 21ur-8587, latd-1, F47F6.15, C45B11.8, T08B6.64, sls-2.1, 21ur-13979, Y48G8AL.12, mgrn-1, T15B12.t1, uggt-2, F52C9.t1, egl-30, D1046.t1, swp-1, cbp-1, Y24D9A.10, mrps-21, ZC449.10, let-630,
spig-18, hmg-6, R13A5.16, 21ur-13268, 21ur-7637, ari-1.4, 21ur-6496, C01G10.7, T28B11.22, sls-2.8, miz-1, T19E7.26, eef-1A.1, Y48A6B.3, his-5, mif-3, twk-32, tim-1, C53B4.3, W02H5.17, F25F6.3, K11H12.12, pifk-1A, F22F1.6, tag-340,
F08G5.t3, W03C9.9, ndub-8, H35N09.t2, F29B9.11, alh-13, F48F7.5, F52B10.3, prp-8, sls-2.5, tufm-2, ima-1, ifet-1, C16B8.t3, C14F11.29, 21ur-12759, 21ur-7892, F29A7.6, T19H5.4, M03F4.6, K11E4.9, cdk-5, T03F7.14, R12C12.6, ekl-6,
wdr-46, T28B8.1, Y38F2AR.16, ZK622.8, E01G4.3, eelo-2, C02B4.t1, B0212.7, sls-2.2, mir-56, F08G5.t2, supr-1, F41H10.4, K02A4.4, T19C4.11, gpa-1, C01G10.10, K07C10.2, F32A6.t1, ify-1, C16B8.t2, 21ur-5279, R04B5.5, fbxb-58, M163.13,
21ur-6138, arrd-19, hsr-9, usp-39, H23N18.5, mir-353, trm-2A, 21ur-8182, tpa-1, mir-8196.1, Y38A10A.10, rps-19, intk-1, C36B1.16, F25H2.15, cids-2, C39D10.t2, ldp-1, sym-4, hsp-110, C15C6.t1, 21ur-7304, F38E11.9, wshc-4, nhl-2,
H21P03.8, T28F4.1, rga-1, cfim-1, enee-1, K11E4.7, C05D2.16, 21ur-3653, C38C6.t1, F44A6.5, C52E12.t3, ttc-4, C39E9.17, F09F7.6, C06G1.t1, tre-1, C48C5.t3, R11.t2, cpr-9, nspc-17, dct-7, C09G1.2, T07E3.4, nrde-2, set-21,
aak-2, K06G5.6, vdac-1, F08F1.t2, phdh-1, bop-1, hrpu-1, mtx-1, gmps-1, F01G12.15, K09C8.11, W01A8.2, F54D5.18, F38E11.14, Y57G11C.1136, arrd-21, C17G10.14, ptrn-1, spe-46, jmjd-1.2, F17H10.t1, his-68, F08B6.1, psf-1, K02C4.8,
H37A05.6, F56F3.10, C38C6.9, ZK622.4, mppb-1, Y7A5A.18, sec-15, rpl-11.2, rpl-15, nol-58, ZK783.t1, F57A8.1, C26B2.12, C17G1.14, T06E4.16, gst-12, 21ur-2834, R03G8.4, F13H6.25, cyc-2.1, F13G3.10, F13D11.4, 21ur-10941, R02D5.17, F42A10.t1,
Y25C1A.8, zfp-1, F17A2.t1, F26D10.23, fat-3, B0280.22, F38B7.2, cwc-15, dpyd-1, soc-3, eor-2, C12C8.t5, 21ur-6245, dpy-11, C11G10.1, gpap-1, R01E6.19, Y25C1A.t2, icd-1, mir-47, 21ur-6736, F34H10.t1, T03G6.t1, F15E6.4, F54D5.22,
M03C11.3, chd-7, T06D8.17, 21ur-12086, T04C10.8, F32E10.10, snrp-3, C27A2.10, W02H5.2, mrg-1, 21ur-11261, 21ur-10044, egas-1, rnp-6, ska-1, T06D8.13, T28B11.12, T22F3.t4, C41C4.9, bath-42, cyp-29A4, his-42, nas-29, fbxb-72, 21ur-4612,
21ur-15257, 21ur-14051, rpl-36, rpl-23A.2, F33C8.7, pqn-71, sdc-2, F44E2.8, ubql-1, calu-2, F54F7.12, algn-14, 21ur-2469, R04D3.t5, rps-3A, F32H5.3, epc-1, M02F4.t1, 21ur-5867, 21ur-13616, hda-6, taf-12, fld-1, 21ur-3044, F23D12.t1,
akt-2, dnj-13, mir-54, K07C10.6, kin-1, cyn-7, B0523.6, F43H9.4, C55A6.1, sup-5, F59C6.19, pab-2, F25F6.4, F46G11.t1, ntl-11, ttc-7, C53C7.6, mir-5549, Y87G2A.18, nhr-34, C16A3.14, srh-269, T07A9.12, K08F9.4, C08D8.6,
meic-1, rbg-3, 21ur-13202, cav-2, exos-9, C47G2.3, M01E5.t1, spe-48, pdi-3, F15B9.t1, C24G6.10, F52C9.10, H35N09.t1, D1007.20, ZK154.t4, rpsa-1, 21ur-5743, cpf-2, F08G5.18, sls-2.12, cyn-10, cdc-14, snx-13, C26B9.2, pms-2,
cpz-2, C52E2.2, pas-4, fcd-2, Y75B12B.11, K02C4.2, C01B10.9, F54E7.11, F46G11.11, jun-1, let-70, T06D8.11, F55G7.1, H14A12.8, H08J11.11, T28B4.t1, Y50E8A.20, Y53F4B.48, Y7A9D.62, C28G1.t2, F09E5.8, brc-1, ZC513.15, Y55F3AR.2, pqn-87,
epg-7, ugtp-1, crt-1, 21ur-6749, C26B2.14, usp-48, C16D9.10, C42D8.t1, gst-27, F10E9.5, F35C12.3, T07H6.t1, W04D2.14, 21ur-14027, B0464.9, cyp-43A1, spat-3, sft-4, C17C3.22, nlp-34, F55G7.t2, mig-22, rict-1, F08G2.13, famh-136,
srdf-3, 21ur-6657, gfm-1, rpl-3, C48C5.6, pap-1, F15G9.8, spcs-2, pdi-1, mir-51, 21ur-11631, epg-9, 21ur-5026, F52H2.t2, R106.8, F10E9.7, F42C5.14, E04F6.6, 21ur-2764, spe-39, 21ur-7860, C04E7.t1, mlcd-1, 21ur-7907, inx-13,
R09E10.13, ints-4, F57A10.2, Y38E10A.24, phm-2, Y41D4B.4, top-2, 21ur-10250, apy-1, T14F9.13, F35H8.10, F31F7.5, R06C1.10, dpy-23, mcm-3AP, mrps-7, F09A5.11, mir-8186.2, C35B8.6, F46G11.19, ajm-1, R06C1.4, fau-1, B0410.3, clu-1,
fubl-2, F47G4.9, D1086.8, K02A4.t1, T08G5.18, F32B5.9, sec-3, C11E4.8, M7.15, rfc-4, cogc-2, T20F7.1, 21ur-7991, Y43B11AR.7, ZK265.11, 21ur-2599, gut-2, Y54G2A.45, C14B9.13, sls-2.14, F40E3.8, dpm-3, trap-2, ahsa-1, F44D12.18,
ZK154.t3, M106.6, col-63, ZC506.1, rpb-3, rpa-2, C15C6.5, cox-6B, rpl-22, T24H10.11, F40E3.9, 21ur-14023, T25B6.t2, lpr-3, C12C8.8, 21ur-9015, T14F9.19, F33C8.9, T02E1.9, R11B5.t2, C47E8.4
